Organism: Homo sapiens
Source: miEAA, GO Annotations indirect mature

microRNAs (432):
hsa-let-7a-5p hsa-let-7b-5p hsa-let-7c-5p hsa-let-7d-5p hsa-let-7e-5p hsa-let-7f-5p hsa-let-7g-5p hsa-let-7i-5p hsa-miR-1-3p hsa-miR-101-3p hsa-miR-103a-3p hsa-miR-107 hsa-miR-10b-5p hsa-miR-1197 hsa-miR-1206 hsa-miR-1207-5p hsa-miR-1237-3p hsa-miR-1238-3p hsa-miR-124-3p hsa-miR-1246 hsa-miR-1247-3p hsa-miR-1252-5p hsa-miR-1253 hsa-miR-125b-5p hsa-miR-1264
hsa-miR-1270 hsa-miR-1272 hsa-miR-1276 hsa-miR-1277-3p hsa-miR-1277-5p hsa-miR-128-3p hsa-miR-1281 hsa-miR-1284 hsa-miR-129-5p hsa-miR-1297 hsa-miR-1304-3p hsa-miR-1305 hsa-miR-130b-5p hsa-miR-132-3p hsa-miR-133a-3p hsa-miR-133b hsa-miR-1343-3p hsa-miR-135b-5p hsa-miR-136-3p hsa-miR-139-3p hsa-miR-139-5p hsa-miR-140-5p hsa-miR-141-3p hsa-miR-144-3p hsa-miR-145-5p
hsa-miR-1468-3p hsa-miR-146a-5p hsa-miR-146b-5p hsa-miR-152-3p hsa-miR-152-5p hsa-miR-153-5p hsa-miR-155-5p hsa-miR-15a-5p hsa-miR-15b-5p hsa-miR-16-5p hsa-miR-181a-5p hsa-miR-181c-3p hsa-miR-1827 hsa-miR-184 hsa-miR-186-5p hsa-miR-18a-5p hsa-miR-190a-3p hsa-miR-1910-3p hsa-miR-192-5p hsa-miR-193a-3p hsa-miR-193b-3p hsa-miR-193b-5p hsa-miR-195-3p hsa-miR-195-5p hsa-miR-196a-3p
hsa-miR-196a-5p hsa-miR-196b-5p hsa-miR-1976 hsa-miR-199a-3p hsa-miR-199b-3p hsa-miR-19a-3p hsa-miR-19b-1-5p hsa-miR-200a-3p hsa-miR-200b-3p hsa-miR-200c-3p hsa-miR-202-3p hsa-miR-203a-3p hsa-miR-204-5p hsa-miR-205-3p hsa-miR-208a-5p hsa-miR-208b-5p hsa-miR-21-5p hsa-miR-210-3p hsa-miR-211-5p hsa-miR-214-3p hsa-miR-215-5p hsa-miR-216a-3p hsa-miR-218-5p hsa-miR-219b-3p hsa-miR-221-3p
hsa-miR-222-5p hsa-miR-223-3p hsa-miR-223-5p hsa-miR-2278 hsa-miR-23a-3p hsa-miR-23a-5p hsa-miR-23b-3p hsa-miR-23b-5p hsa-miR-24-3p hsa-miR-2467-3p hsa-miR-25-3p hsa-miR-2681-5p hsa-miR-26a-5p hsa-miR-26b-3p hsa-miR-26b-5p hsa-miR-27a-3p hsa-miR-27b-3p hsa-miR-296-5p hsa-miR-29a-5p hsa-miR-302a-5p hsa-miR-302b-3p hsa-miR-302d-3p hsa-miR-302f hsa-miR-3064-3p hsa-miR-30a-3p
hsa-miR-30a-5p hsa-miR-30b-5p hsa-miR-30c-5p hsa-miR-30d-5p hsa-miR-30e-5p hsa-miR-3122 hsa-miR-3129-5p hsa-miR-3133 hsa-miR-3140-3p hsa-miR-3144-5p hsa-miR-3148 hsa-miR-3153 hsa-miR-3183 hsa-miR-3191-3p hsa-miR-3192-3p hsa-miR-32-3p hsa-miR-32-5p hsa-miR-320a-3p hsa-miR-320b hsa-miR-320c hsa-miR-320d hsa-miR-324-5p hsa-miR-326 hsa-miR-329-3p hsa-miR-330-3p
hsa-miR-331-3p hsa-miR-335-3p hsa-miR-335-5p hsa-miR-33a-5p hsa-miR-33b-5p hsa-miR-34a-3p hsa-miR-34a-5p hsa-miR-34b-3p hsa-miR-34c-3p hsa-miR-34c-5p hsa-miR-3529-3p hsa-miR-3609 hsa-miR-3613-3p hsa-miR-3616-5p hsa-miR-3619-5p hsa-miR-362-3p hsa-miR-3622a-3p hsa-miR-3622b-3p hsa-miR-363-3p hsa-miR-367-3p hsa-miR-3671 hsa-miR-3679-3p hsa-miR-3680-3p hsa-miR-3681-3p hsa-miR-3686
hsa-miR-3689d hsa-miR-369-5p hsa-miR-3690 hsa-miR-3691-3p hsa-miR-3714 hsa-miR-372-3p hsa-miR-375-3p hsa-miR-376a-3p hsa-miR-376b-3p hsa-miR-377-3p hsa-miR-377-5p hsa-miR-382-3p hsa-miR-3913-5p hsa-miR-3920 hsa-miR-3923 hsa-miR-3927-3p hsa-miR-3935 hsa-miR-3941 hsa-miR-410-3p hsa-miR-424-5p hsa-miR-4252 hsa-miR-4261 hsa-miR-4279 hsa-miR-429 hsa-miR-4291
hsa-miR-4292 hsa-miR-431-5p hsa-miR-4310 hsa-miR-4318 hsa-miR-4429 hsa-miR-4434 hsa-miR-4446-5p hsa-miR-4458 hsa-miR-4465 hsa-miR-4468 hsa-miR-4474-3p hsa-miR-448 hsa-miR-4485-5p hsa-miR-4496 hsa-miR-449a hsa-miR-4500 hsa-miR-450a-1-3p hsa-miR-450b-3p hsa-miR-450b-5p hsa-miR-4516 hsa-miR-451b hsa-miR-4521 hsa-miR-4524a-5p hsa-miR-4524b-5p hsa-miR-4531
hsa-miR-4537 hsa-miR-455-3p hsa-miR-4638-3p hsa-miR-4643 hsa-miR-4652-5p hsa-miR-4659a-3p hsa-miR-4659b-3p hsa-miR-466 hsa-miR-4667-5p hsa-miR-4668-5p hsa-miR-4670-3p hsa-miR-4693-5p hsa-miR-4695-3p hsa-miR-4700-5p hsa-miR-4708-3p hsa-miR-4713-3p hsa-miR-4715-3p hsa-miR-4722-3p hsa-miR-4722-5p hsa-miR-4723-3p hsa-miR-4728-3p hsa-miR-4729 hsa-miR-4736 hsa-miR-4742-5p hsa-miR-4753-3p
hsa-miR-4755-5p hsa-miR-4760-5p hsa-miR-4762-3p hsa-miR-4763-3p hsa-miR-4768-3p hsa-miR-4772-3p hsa-miR-4774-5p hsa-miR-4789-3p hsa-miR-4793-5p hsa-miR-486-5p hsa-miR-490-3p hsa-miR-495-3p hsa-miR-497-5p hsa-miR-499a-3p hsa-miR-499b-3p hsa-miR-5003-3p hsa-miR-5006-3p hsa-miR-5011-5p hsa-miR-503-5p hsa-miR-506-5p hsa-miR-507 hsa-miR-5088-3p hsa-miR-510-3p hsa-miR-511-3p hsa-miR-513a-5p
hsa-miR-515-5p hsa-miR-5196-3p hsa-miR-519d-5p hsa-miR-519e-5p hsa-miR-532-5p hsa-miR-541-5p hsa-miR-542-3p hsa-miR-545-3p hsa-miR-548ac hsa-miR-548ae-3p hsa-miR-548ah-3p hsa-miR-548ah-5p hsa-miR-548aj-3p hsa-miR-548am-3p hsa-miR-548aq-3p hsa-miR-548az-5p hsa-miR-548bb-3p hsa-miR-548c-3p hsa-miR-548d-3p hsa-miR-548h-3p hsa-miR-548j-3p hsa-miR-548l hsa-miR-548n hsa-miR-548p hsa-miR-548t-5p
hsa-miR-548x-3p hsa-miR-548z hsa-miR-557 hsa-miR-5581-3p hsa-miR-5584-5p hsa-miR-5585-3p hsa-miR-5589-3p hsa-miR-561-3p hsa-miR-562 hsa-miR-5688 hsa-miR-5692a hsa-miR-5694 hsa-miR-5695 hsa-miR-5697 hsa-miR-5700 hsa-miR-5703 hsa-miR-573 hsa-miR-574-5p hsa-miR-577 hsa-miR-580-3p hsa-miR-582-5p hsa-miR-583 hsa-miR-584-3p hsa-miR-600 hsa-miR-603
hsa-miR-607 hsa-miR-6074 hsa-miR-6077 hsa-miR-6086 hsa-miR-6134 hsa-miR-619-3p hsa-miR-619-5p hsa-miR-620 hsa-miR-623 hsa-miR-627-3p hsa-miR-638 hsa-miR-646 hsa-miR-6504-3p hsa-miR-6506-5p hsa-miR-651-3p hsa-miR-6511a-5p hsa-miR-6511b-5p hsa-miR-6513-3p hsa-miR-6513-5p hsa-miR-655-5p hsa-miR-656-3p hsa-miR-660-3p hsa-miR-665 hsa-miR-670-3p hsa-miR-6715a-3p
hsa-miR-6727-3p hsa-miR-6733-5p hsa-miR-6736-3p hsa-miR-6739-5p hsa-miR-6742-3p hsa-miR-6747-3p hsa-miR-6750-5p hsa-miR-6761-3p hsa-miR-6765-3p hsa-miR-6769b-3p hsa-miR-6770-5p hsa-miR-6780a-3p hsa-miR-6783-3p hsa-miR-6787-3p hsa-miR-6791-3p hsa-miR-6791-5p hsa-miR-6801-3p hsa-miR-6802-3p hsa-miR-6808-5p hsa-miR-6809-5p hsa-miR-6810-3p hsa-miR-6810-5p hsa-miR-6811-5p hsa-miR-6814-5p hsa-miR-6815-3p
hsa-miR-6816-3p hsa-miR-6817-3p hsa-miR-6822-5p hsa-miR-6826-3p hsa-miR-6829-3p hsa-miR-6831-5p hsa-miR-6832-3p hsa-miR-6838-5p hsa-miR-6840-3p hsa-miR-6851-5p hsa-miR-6852-5p hsa-miR-6853-3p hsa-miR-6867-5p hsa-miR-6873-3p hsa-miR-6880-5p hsa-miR-6881-3p hsa-miR-6890-3p hsa-miR-6893-5p hsa-miR-7-1-3p hsa-miR-7-2-3p hsa-miR-7-5p hsa-miR-708-3p hsa-miR-7109-3p hsa-miR-7110-3p hsa-miR-7111-3p
hsa-miR-7150 hsa-miR-7157-5p hsa-miR-744-5p hsa-miR-759 hsa-miR-761 hsa-miR-765 hsa-miR-766-5p hsa-miR-769-3p hsa-miR-7844-5p hsa-miR-7847-3p hsa-miR-7850-5p hsa-miR-8055 hsa-miR-8061 hsa-miR-8062 hsa-miR-8080 hsa-miR-8089 hsa-miR-8485 hsa-miR-885-3p hsa-miR-887-5p hsa-miR-892a hsa-miR-892c-5p hsa-miR-9-3p hsa-miR-9-5p hsa-miR-92a-3p hsa-miR-92b-3p
hsa-miR-935 hsa-miR-936 hsa-miR-940 hsa-miR-943 hsa-miR-9500 hsa-miR-96-3p hsa-miR-98-5p

microRNA set: positive regulation of cardiac muscle cell proliferation (GO:0060045)
